microRNA set: high-affinity lysine transmembrane transporter activity (GO:0005292)
Species: Homo sapiens
Database: miEAA, GO Annotations indirect mature

microRNAs (4):
- hsa-miR-15a-5p
- hsa-miR-15b-5p
- hsa-miR-16-5p
- hsa-miR-195-5p
